GO term: negative regulation of response to oxidative stress
Species: Macaca mulatta
Database: Gene Ontology annotations
Description: Any process that stops, prevents or reduces the frequency, rate or extent of response to oxidative stress.
Identifier: GO:1902883
Synonyms: down regulation of response to oxidative stress; down-regulation of response to oxidative stress; downregulation of response to oxidative stress
Parent terms: is a negative regulation of response to stimulus; is a regulation of response to oxidative stress
Regulates: negatively regulates response to oxidative stress
Aspect: biological process
Evidence codes: IEA electronic annotation

Genes annotated directly: involved in, IEA (4):
- GGT7 (gamma-glutamyltransferase 7)
- KEAP1 (kelch like ECH associated protein 1)
- RBX1 (ring-box 1)
- USP25 (ubiquitin specific peptidase 25)
